# HSG

Organism: Homo sapiens
Source: Harmonizome dataset BioGPS Cell Line Gene Expression Profiles
Set type: cell line
Association: gene-cell line associations by differential expression of gene across cell lines
Measurement: gene expression by microarray

High expression (778):
RASIP1, SNTG2, BTNL2, VASH2, LY6D, MUC1, PIWIL2, PACSIN3, MYL11, PDE2A, TRIM29, DNAJC28, CASP9, SEMA3F, OSBP2, STEAP4, CLN6, GPR20, ABCA7, RAI1, IL27RA, PLAC4, GABRQ, KRT17, POU5F1P3,
KRT16, BRME1, SEMA3B, MYO3A, SLC26A6, MUC13, PDZD2, ALPI, FSTL3, COQ4, KCNJ12, TAF7L, HOXA11, TBXA2R, LAMC3, PPFIA4, POU2F1, SLC17A4, HYAL3, COL15A1, RGR, CDKN1C, FRMPD1, CPS1, USH1C,
MATK, BEGAIN, C4BPB, LOC100129648, ARHGEF4, USP47, CA5BP1, TIMM22, ANKZF1, PEPD, TECR, NUP160, BAG1, CA9, ITPR1, JOSD1, SIK1, FOLR1, BCKDHA, TENT4A, NDUFS6, NIPBL, CUX1, INPPL1, RAD23A,
TRMT1, ZFHX3, SDHAP1, TFR2, FTSJ1, MYLK3, GALNT2, AKAP8, NDRG1, POLRMT, BTBD3, ZBTB35, MCTP1, NDUFB11, CSNK1E, PLP2, HILPDA, PRMT7, EHMT2, SHARPIN, RALA, CD55, PLCL2, NUP155, CIZ1,
CPNE7, RAD1, SDHA, ACADVL, MFAP5, PLXNA3, URB1, COL7A1, HYMAI, BTNL8, PLEKHA6, ADAMTSL4, PDE8B, RYR1, SH3GL2, ACTL8, CCL21, BMP6, MUC3B, ABCA3, RBM4B, WDR70, ETNPPL, CRLF1, ANGPTL4,
ALOX15B, SLC7A9, ADARB1, RNF39, PDE1A, REEP1, PPEF1, PTGS2, MUC16, COMP, GPC5, FZD10, LOC100286895, ALPP, NFIX, TESC, S100A8, UPK2, SH2D2A, PI3, PDE3A, SERPINB4, HSPA6, SERPINB5, SERPINB3,
PZP, HACL2, LMF2, EXOC3, DOK4, KCNK1, AVPI1, DDX17, KYNU, R3HDM4, ULK1, CRTC3, CEP72, FAM3A, CD83, SBNO2, EMP2, AKAP13, POU5F1P4, SMAD2, TICAM1, HOXD9, PRDX2, RABIF, LRFN4,
DCPS, DMD, ICE1, ANAPC2, MAP2K6, SCCPDH, DCUN1D2, SRI, CSTPP1, WDR13, PRKDC, BRD9, SF1, PEMT, PCLAF, FBLN1, EFNA1, ACE, PDHA1, DENND5B, RAB31, MISP, PRKACA, EBP, SLPI,
FBXL6, BTG3, PSCA, KRT38, PABPC4, SLC8B1, SCN2A, PORCN, PHKG1, OLFM1, ENO3, ADGRG2, HYAL1, CHRM5, MAST4, MT4, LAMB3, CCL22, DBF4B, CACNA1H, FZD4, CHRD, GAL, MEOX1, CXCL3,
S100A9, COL17A1, ZNF783, GDF9, COBL, LRP4, PRR34, H2AC8, TMPRSS3, CYP11A1, ADAMTS2, FA2H, HCN2, FCHO1, SPINK5, CCN5, C2, HPD, MLN, TUBB7P, GCHFR, KLF11, DEFA4, KIFC3, PRELP,
TSKU, S100P, TJAP1, GJA8, KHDRBS2, FPGS, RHOB, NAGA, RPL37, SOWAHC, RETREG1, MMP15, GPI, ZER1, THOP1, FNBP4, ZBED1, MC2R, PFKL, GOLPH3, INTS1, CELA3A, P3H4, CHD3, KPTN,
TMED1, E4F1, DGAT1, JAG2, NDUFS3, USP6NL, DLX4, TENT5A, ASS1, ABHD14A, TEAD1, SEC16A, GYS1, MACROD1, TRA2A, COA1, MTARC2, VKORC1, UNC119, BRD3, CCL11, HGSNAT, HSD17B10, ENDOG, ZNF672,
KLF13, PLEKHG3, FBXL15, SNTA1, BRSK2, ST3GAL1, C3, EPPK1, FHL3, HMX1, DMBT1, PRDM1, KCNQ1, KRT14, KRT13, PRSS21, BMP2, EBI3, OTOF, WHRN, MSLN, LYPD3, ARHGEF16, SUSD4, MAOB,
GPER1, TRIM66, ADGRE2, RARRES1, TRABD, KRT6A, ZNF337, EHBP1L1, TREM1, TRIM33, GUK1, CELF1, DDX25, PIGA, TCIM, MADD, MED17, MTARC1, ASPHD1, ENGASE, UQCRC1, VAV2, SLC19A1, PRDX4, GFUS,
GUSB, ADRA1D, MAP7, GOLGA8A, AK1, FSTL4, NR4A1, MYDGF, HGH1, ADGRL1, FOXO1, PACC1, UCKL1, CDK16, RNASE2, TAF1D, RNF141, LAGE3, HAPLN2, PTGES2, LRRC8E, CLUH, TRAF4, POLA1, BRIX1,
LAMA5, LRPAP1, MAN2B1, DKFZP586I1420, SLC41A3, RHOD, CUTA, FOLR3, DNAJC12, HMG20B, CFD, GCAT, REL, PIK3C2B, SELENBP1, MST1R, PLLP, SLC2A8, C8ORF60, THOC6, FMOD, AQP3, TOP3B, FEV, PDZK1IP1,
PIERCE1, MPZL2, PRSS53, GABRE, CXCR4, SIX2, LBP, DUSP9, LMTK1, RPL7A, CLTCL1, ZNF8, RASSF1, KLF5, SCAND2P, PUS3, SEC11A, ZBTB43, NAP1L4, MCUR1, SSBP3, IL4R, SMTN, PDE6G, PHKA2,
ZC3H12A, KDM3A, PDCD6, ARAF, HELLS, PPP2R1B, CAD, PTPRB, CDKN1B, CIDEC, HCCS, FIRRM, POLD2, SLK, S100A4, SPOUT1, TM4SF1, ENO2, SLC25A28, REXO4, WIZ, SUV39H1, ABCF1, TTC3, DUSP7,
DENND2B, PDXK, ATP1B3, SLC35E1, MZF1, CDON, LOC100272216, SLC7A5, RABL6, DENND1A, EFNA4, COG7, RPL35, CC2D2B, XK, CTSZ, NEFH, CLIC3, MST1L, GPR153, HDAC4, GREB1L, LOC155060, ABL2, FLRT3,
PPT2, TMPRSS6, SND1-IT1, LHX6, TSHZ2, PCSK6, TSPYL2, PHKG2, TMEM106C, FLOT2, YIPF3, FBLN5, NUP93, C19orf53, GMDS, PPIB, CSGALNACT1, PRODH, JUNB, TMEM258, ITPR3, FKBPL, SLC10A1, TSPOAP1, TTC28,
GPKOW, MRPL17, LPCAT1, PMF1, CSNK2B, ACP2, RAB8A, TTLL5, TNFAIP3, RNF126, MARCHF6, NPTX1, FBXW12, SETD1B, FKBP9, IFT122, NEAT1, SREK1IP1, UBQLN2, CCT5, RAP1GAP2, MTRR, C1QL1, GOLGA1, NFKBIA,
NACA, SAC3D1, IMPA2, DROSHA, ITPRID2, NMB, EFCAB6, MECOM, NCKIPSD, IFRD2, KCNA6, ZSCAN26, ETS2, EDF1, COL5A1, IL1RN, NDUFB7, JRK, CDHR5, PPP2R3B, MYO15B, SLC2A5, CTSE, HSD11B2, SLC27A3,
SLC25A23, ABCC6, CDA, NR4A2, CD248, COL5A3, CACNG4, HBE1, FGD1, TONSL, SYDE1, DAP, RHOF, CEP350, APBA3, RGS2, TPPP, EFNA3, STX10, INTS5, TSC2, CCDC15, PPARGC1A, APOC2, FZD9,
PPOX, GSTM1, FAM162A, SETD6, BAG6, PITX1, ATG2A, MCOLN1, UXT, POMT1, TMED3, CUL4A, SEZ6L2, SMPDL3B, IRX4, UBE2D4, CEBPA, PPP2R5B, PDE4D, PPP1R26, ADGRE5, TCIRG1, SSR1, GOLGA8B, GRAMD1B,
RRP1, TRAPPC9, TMEM161A, ARAP1, BTG1, UBA1, SCAP, MRPL33, TMEM45A, KRABD4, SIK3, MCTP2, NAB1, YIF1A, PNPLA3, SFTPB, RHOBTB1, CCHCR1, SNRNP25, PPP1R2C, ZNF562, CRY2, RIN3, RRP8, DPM3,
DDX39A, PRRC2A, AMBN, FRAT2, USP20, KAT2A, CARS2, OXSR1, TMEM208, NVL, GNAL, EPS8L3, VTN, TFF1, INO80D, CCKAR, WFDC1, PRPH, STAT5A, ABCF3, PALM, NINJ2, PTH1R, NSMF, PODXL2,
C8orf33, MFSD12, TNK1, MED12, ZNF721, LOC647070, GGT1, RPP25, NOL8, AMPD3, ZNF787, FADS1, RAD54L, SLC30A1, SNAPC4, BRPF1, KCNE2, CNGA1, FERMT1, NCAPH2, FBN2, GCDH, GSTM2, TRMU, APOC4,
RBM10, ACKR3, WRAP53, DONSON, DGKD, CPSF7, LDHA, COQ9, SKIC2, PKP3, ZNF12, MAP2K1, RPS5, PPT1, COL4A5, POLR1C, TRIP13, CD46, RPLP1, CCNE1, KCTD12, BYSL, SLC38A7, EGLN1, ADM,
VPS37C, GZMM, CCNO, CDKN2A, RPS10, GRIK4, SMAD7, ARPC5L, ASF1B, NLRX1, BMP1, RING1, PIH1D1, GRB10, L1CAM, RBM4, DRC3, HTR3B, NOC4L, IL15, CPS1-IT1, RREB1, EED, CELSR2, GDPD3,
B4GALNT1, GNG4, C4BPA, CER1, RBP4, FBXO24, DSP, PRICKLE3, RPL10, FAM120C, RNF126P1, PTGS1, ASB7, SPTAN1, ZNF7, WDR18, SSR4, CACNB3, GMEB2, DNAJC1, TRIM31, PRPF19, IER2, GOLIM4, HOXA10,
TTLL12, CTSV, SLC2A1, SLC16A1, OCEL1, LXN, VAMP1, KCTD15, MED25, CNPY2, CTSH, ITGA5, RDH5, C9orf78, COMMD4, OFD1, BABAM2, APEX2, PRR14, DOCK6, MCAM, RELB, SLC30A3, GUSBP3, B4GALT1,
LDB1, NELL2, NAXD

Low expression (887):
TSPAN9, BNIP2, ICE2, OSGEPL1, NUMB, ZNF117, ARHGAP10, MAP2K7, GTF2A2, TSPYL1, PCMT1, PFDN1, RWDD1, MAVS, ZKSCAN5, USP32, NUS1P3, ARID4A, UBE2B, PDCD1LG2, BTRC, CETN3, SMPD3, RWDD2A, STK11,
DDOST, C10orf88, RASA1, MINDY2, DZIP3, PPIP5K2, RNF14, FBXL4, MAP4K3, SERINC1, SUMO1, SLC39A9, ASF1A, EXTL3, SLC38A12, AP1AR, SCAMP1, SLC17A3, VPS13C, HHAT, NCK2, CCNK, GCA, EIF4E, DCPH1,
ACTR3, MYOM2, KIN, METTL2B, LGI2, SCYL2, SEPTIN2, HDAC2, CYP2B7P, EVX1, ESRRG, ABI1, ATP2C1, PHTF2, IFT57, AP4E1, GSTP1, RNGTT, CRYGD, LPIN1, ADAM10, SNX3, HSPA4, CLDND1, CRB1,
FAM114A2, ADD1, ERCC8, ZBTB14, ETNK2, ARPP19, MMP12, ZNF277, SEPTIN11, TRIP12, STAM2, ZFHX4, TMEM80, TMEM184C, FNDC4, HSD17B12, NUDT6, GJA4, PLAC1, SLC4A7, ZNF224, ECHDC1, GCNT2, ZNF451, IGKV1-5,
CALCRL, TRMT11, MOCS3, MRPL44, HSF2, METTL5, APOE, DOK2, SCRN3, ARFIP1, ACAD10, ADH6, CSNK1G3, KITLG, PPP1R7, MED23, ANXA9, GNB1, ELOVL6, CHRNG, LYRM1, ATG12, SOAT2, PAFAH2, CHRNB4,
CST2, TAS2R4, TBCB, TEX261, PCTP, DEFB1, DRC9, PNLIPRP1, CNIH3, MPO, CSNK1A1, PAOX, CSTF3, DCP2, DCAF17, ZIC1, GAB2, SNX2, CTIF, KIR3DL3, COL6A3, TM6SF1, LAMA1, LRFN3, APOL5,
LIMA1, DYNC2LI1, WASHC3, UBE2D2, SECISBP2, CNDP2, MCPH1, FSCN2, INPP5J, RP2, RHOBTB3, BCAP29, SEC23IP, NUP43, SNAPC1, PCCA, ACBD4, CEP63, PLXNA2, CTSK, CTNNA2, HDDC2, SNAP23, ANK1, BCL2L13,
DMXL1, STX12, MAX, STRN, CSF2RB, FAM3C, CHRDL1, ZNF835, APTX, CD3E, DNASE2B, MS4A1, VPS8, PTH2R, HYAL4, MMP3, ABHD18, DYNC1I1, ABI2, ARFGEF1, TRIM23, OSM, MANEA, TAS2R1, CENPQ,
MAGED1, TMEM168, C6orf120, METTL4, GPSM3, SNPH, PCDHA10, DPY19L2P2, INTS12, NDST4, CCDC28A, N4BP3, PRKAR1A, STK39, FSHB, TANK, VPS33A, WDR1, ABCB8, SYT1, DNAI1, CYP1A1, FXYD7, SNN, KCNAB1,
CH25H, IL24, RARB, HCG4B, COLEC11, TMEM230, RAB8B, MYCNOS, GABPB1-IT1, KCNE4, AASS, SERPINA4, CCIN, THADA, RNF111, KIAA0087, MAGEA8, UQCC1, CT55, STXBP6, KNG1, UBE2E1, GAN, MAPK11, OR7C1,
ZNF141, ZBTB18, LSM14B, USP46, CLXN, SRBD1, MSRA, ZNF480, ALAD, GCC1, ZMYND11, NAT2, ITIH1, ACTL7B, SUGCT, PCNX1, G0S2, IFFO1, GPALPP1, ZNF226, RGS5, GALNT10, CD164, SLC22A14, GPATCH3,
ZNF556, ZMYM6, INPP5F, BTK, PREPL, EHD4, RMND1, C9orf40, ACADSB, B3GNT2, FBXO22, SCAF8, PCDHA2, NBEA, RAD23B, BPIFA1, ADH5, WNT1, FOXE3, AMZ2, TAS2R3, PPP2CA, SAR1B, CDC40, NDST1,
ZNF362, CLCN4, B3GALT5, MAPRE3, TMEM121, CCRL2, LTB4R, CSH1, NCF1C, PLSCR4, MICOS10P1, CEP112, UBE2D3, DCTN4, CYP3A7, LRRC37BP1, STAT1, DRC11, ZCCHC10, EXOC5, CNR1, CYP26B1, PCDHGA10, SDAD1, TYRP1,
RRN3P1, NKX3-2, TRIP11, GSDMB, HPGDS, AP5M1, APPBP2, AP3S2, CPLX2, MYH11, RGS3, PMS1, CSRNP3, GLCE, GMFB, UBA7, STAG3, ZNF467, SMPDL3A, BCL10, EMX2, STX7, INHBE, FNTB, CYP11B1,
CDR2, GZMB, NUP42, OPRK1, RPL3L, CAB39L, TWF2, DENND4A, PAPOLB, PTPRS, MINPP1, PCGF3, CDC50A, MS4A6A, SOX10, CDK8, SP110, ORC3, WDR33, MYOM1, AFM, THBS2, ZNF557, RIOK2, DCHS2,
MID2, ACHE, AGFG1, TGM1, COMMD10, LDB2, GTF2F2, UTP14C, TMEM40, NDP, CDC23, EEF1A1, SLC19A3, TSPYL4, TMEM242, F11, TAGLN3, FMO2, FAM110D, ANAPC10, RBMXL2, ZNF85, MED7, ATF2, GCNT1,
CHRM3, FGF9, CCDC57, EVC, PSMF1, MUC8, CDH1, PSG9, KDM6A, NKX2-8, NUDT18, LNPEP, LTB4R2, POMC, TIAM2, WASF1, ZNF528, BEST1, CPOX, PCDHB11, DBI, FKBP6, CES1P1, SNX24, PTPRN2,
MAGEB1, TMUB2, NDUFB6, CHMP5, HTR1F, KLRB1, PCDHGA1, PSMB1, FLJ20712, CAPN9, PRR7, SKAP2, COL9A1, H3C1, ANXA2P1, FOXJ1, MAGOH2P, PKP1, KISS1, UNKL, BTN3A3, G3BP2, DUSP13B, ACVR1, ZNF23,
RTN1, MRPS33, VSIG10, INPP5K, ORC4, MAP3K7, NAALADL1, STAT4, RSL24D1, CLSTN2, SFTPC, SLC35E2A, CPLANE2, HSD17B6, RLN2, BSN, GADD45A, CPNE6, PTGFR, PPP2R5C, SLC18A2, FAM66D, CCNP, MOB1A, CRHR1,
CCR1, REEP5, LPL, SLC43A1, KIF16B, KCNH2, CFAP45, ANO3, NLGN4Y, GLI2, ZBTB10, WBP4, NELL1, NSUN6, SPTLC1, AP3B1, GULP1, SECISBP2L, FGF1, KLHL27, OSGIN2, CARF, ONECUT1, PRPF18, TNFRSF1B,
LAMTOR3, CCND1, RCBTB1, LAMC2, CUL3, IDH3B, DNAAF11, TAAR2, GRAP, OR3A1, TBC1D9, AMDHD2, CLASP1, FNDC8, FCN3, ZFY, SMARCA2, MYH14, DAAM2, RAB36, TPTE, ZNF227, GRK3, TUBBP5, TRIM5,
MTM1, SMARCA1, UBQLN3, TMSB15B, NDNF, GTF2I, NR1I2, TOGARAM1, SQSTM1, RPS23, AVPR1A, ZNF280D, MAGI2, DOCK3, ZMYM1, SLCO5A1, ACTR2, PRO2012, BCCIP, BMPR2, PSG3, ADAMTS3, JAK2, CHRNA4, CAMK4,
MAT2B, ANKMY1, CLIC2, LOC100287387, ATF7, GYG1, DIO1, PTPRR, SRGAP2, PTGDR2, CDKN2B, ZIC4, CFHR5, FAM215A, KRIT1, TGFBR1, GNG7, ZC3H15, PCDHB3, PPM1B, MARCHF7, RNF144A, GUCY2F, NUBPL, SLC25A30,
CRABP1, LINC00339, IL2RA, ANKRD1, OR1D2, CPLANE1, FLJ13224, GH2, HOXA4, MAP7D3, SRY, CNN3, TDRD12, TRBV10-2, FOLH1B, DCLK1, RPE, HSD17B11, DIAPH2, ESD, HIBCH, HRH4, CALCOCO1, KIAA1614, MGAT2,
BMP8A, CDS2, NCKAP1, LYRM2, HK3, SLC4A8, RNF6, PFN2, GPR176, KLK14, PLGRKT, PROX1, ZNF552, MYL12A, RNF38, CEP104, TMEM176B, ZHX2, PNLIP, FABP6, USO1, AZIN1, ZFAND5, KCNJ4, PRKY,
RCHY1, SLTM, ULBP2, UFL1, GABRB3, TAF12, ABCA6, MARCHF3, HEBP2, HDLBP, ENTPD6, ZNF273, TMEFF1, RFK, KRTAP5-8, PISD, PCDHB17P, SLC22A17, CD14, MAPK8IP1, CCL1, PCLO, MLLT1, RASGRP3, GJA3,
RIOX2, HCLS1, TLK1, SP100, DNMT3L, ARL4C, RPL23AP7, FBP2, ADAMTS13, DNAJB6, SYN2, PSMB2, PANK2, ENDOU, GSAP, TMEM38B, VAMP5, GAL3ST1, ZPBP, IZUMO4, HAO1, UBE2J1, MAN2A1, SH2B3, ARHGAP44,
HAVCR1, CNPPD1, KRCC1, ATP6V1B2, CNTLN, HCFC2, ATP13A3, PSAT1, STARD5, ZKSCAN7, KDM5D, TJP2, GHR, SCARB2, CILK1, CCNH, KCNMB2, RASSF8, IFT54, KIF5B, YME1L1, FBRS, ADCYAP1, PEF1, ECM2,
OR7E24, STRN3, SLC20A2, DIPK1A, GPR50, GCM1, PGAP1, OR7A17, RPS2P45, CCK, SCT, SCNN1G, PSG4, CADM3, TOMM70, CEP68, GHSR, GFPT1, AAMDC, LHX5, ANP32CP, BHMT, GPLD1, ICOSLG, PLG,
XRCC4, TSPAN15, SGPP1, CLDN4, ROCK1, TBR1, RPAP3, ATP4B, PPP1R2, SLCO1C1, NSG2, COL9A2, WNT5A, UBL3, ZBTB7C, SP3P, KIR2DS2, ENTPD7, SOS1, TSGA10, RAB33B, SIDT1, TBPL1, ENOPH1, H2BC15,
ACKR1, HDC, VWA8, MFGE8, TCHH, EPHA4, COL2A1, ELMO2, NTS, EFHC1, HNF4G, KRT75, CASP1, PPIP5K1, MAP4K5, PTK2B, SFTPD, IFNA2, PSG7, SSTR4, MMP27, NCR1, GSC2, MYL1, ADAM12,
NYNRIN, ZNF516, HINT1, RPH3A, ATF7IP2, MAGEA4, MCC, ERO1B, NOS2, GFI1B, IFNG, NKG7, PKNOX2, WDFY3, USP9Y, ADGRF1, IFNA5, OAT, SNRPB2, ABRAXAS2, TAF6L, RPRD1A, ADCYAP1R1, PML, ACOX3,
CDC42EP3, SLC1A7, EDDM3B, PCDHB12, ULBP1, MMP1, ELOA, RPGRIP1L, ZNF821, MYL12B, CALHM2, IRF2, IGF2BP2, C6orf15, NRXN2, LINC03124, G3BP1, CCDC121, BTN2A2, GREM1, ACRV1, CA14, NCAM2, P2RX3, ALDH1B1,
AQP1, DBH, CAMLG, ASCC3, MUC5B, MTX2, SPATA6L, BAHCC1, FABP5, DFFB, DYNLRB1, IL11RA, PDGFD, PRDM4, STYXL1, HTR2C, FBXO38, AFP, LYPD1, ARHGAP29, MAGEC1, SPATS2L, CXCL13, LDHAL6B, FAM149B1,
PLCL1, ZBTB6, BTG4, GSTCD, TAF7, SLC3A1, ZNF695, USP6, SEC14L1, MUC6, NEUROD6, DNAJC13, PAX4, OR10H2, SLITRK2, PDZRN4, FANCF, DCAF11, GABRG3, ALOX15, TRMT1L, SH3BP4, OMP, PSD, UBE2L6,
GNPDA1, VPS9D1, TMED7, COPS8, BCHE, ZNF250, MYL2, MAN1A1, VSTM4, CUL4B, CREB1, MLLT11
